# neurotransmitter receptor transport, endosome to postsynaptic membrane

Organism: Homo sapiens
Source: SynGO expert annotations, shown on human orthologs

Genes annotated directly (8):
- SCRIB (scribble planar cell polarity protein): (Intact tissue, Cultured neurons, Non-neuronal tissue, RNAi / shRNA, Over-expression, Wide-field fluorescence, Whole-cell patch clamp) PMID 25310985
- VAMP4 (vesicle associated membrane protein 4): (Cultured neurons, RNAi / shRNA, Confocal, Electron Microscopy) PMID 34496238
- VPS35 (VPS35 retromer complex component): (Cultured neurons, Genetic transformation, Antibody, Confocal, Fluorescence recovery after photobleaching) PMID 28384478
- GRIP1 (glutamate receptor interacting protein 1): (Cultured neurons, Genetic transformation, Confocal, Western blot, Biochemical fractionation) PMID 20956289
- RAB11A (RAB11A, member RAS oncogene family): (Intact tissue, Over-expression, Confocal, Field recordings) PMID 18045925
- GRIP2 (glutamate receptor interacting protein 2): (Cultured neurons, Genetic transformation, Confocal, Western blot, Biochemical fractionation) PMID 20956289
- RAB8A (RAB8A, member RAS oncogene family): (Intact tissue, Over-expression, Confocal, Field recordings) PMID 18045925
- NSG1 (neuronal vesicle trafficking associated 1): (Cultured neurons, Over-expression, Antibody, Confocal) PMID 16037816

Further genes annotated to more specific terms (2):
ARHGAP44 GRIPAP1

Identifier: GO:0098887
Parent terms: under neurotransmitter receptor transport, endosome to plasma membrane
Child terms with annotated genes: regulation of neurotransmitter receptor transport, endosome to postsynaptic membrane (2)
